Organism: Mus musculus
Source: Rat Genome Database disease ontology annotations
Evidence codes: IAGP association of genotype and phenotype

Genes annotated directly (1):
- Ccn6 (cellular communication network factor 6): IAGP from MouseDO

Disease: breast metaplastic carcinoma
A breast carcinoma that represents a mixed group of malignant neoplasms characterized by the histologic presence of two or more cellular types.
Identifier: DOID:4680
Synonyms: metaplastic carcinoma of breast; metaplastic carcinoma of the breast
Parent terms: is a breast carcinoma
